# neurodevelopmental disorder with microcephaly, seizures, and cortical atrophy

Organism: Xenopus laevis
Source: Alliance of Genome Resources disease annotations
Evidence codes: IEA electronic annotation

An autosomal recessive intellectual developmental disorder characterized by severe global developmental delay with poor motor and intellectual function apparent soon after birth; postnatal progressive microcephaly; and early-onset, frequent, and often intractable seizures that has material basis in homozygous or compound heterozygous mutation in the VARS1 gene on chromosome 6p21.

Associated genes (2):
- vars1.S (valyl-tRNA synthetase 1 S homeolog): implicated via orthology, IEA based on VARS1 (Hsa)
- vars1.L (valyl-tRNA synthetase 1 L homeolog): implicated via orthology, IEA based on VARS1 (Hsa)

Identifier: DOID:0070755
Synonyms: NDMSCA; VARS1-related condition
Parent terms: is a autosomal recessive intellectual developmental disorder
